# T helper(Th) cell, Blood vessel

Organism: Homo sapiens
Source: CellMarker 2.0
Tissue: Blood vessel
Condition: normal

Marker genes (5):
- BCL-6: experiment (PMID 33538119)
- CD3: experiment (PMID 35257272)
- CD4 (CD4 molecule): experiment (PMID 35257272)
- CXCR5 (C-X-C motif chemokine receptor 5): experiment (PMID 33538119)
- PDCD1 (programmed cell death 1): reported as PD-1; experiment (PMID 33538119)

Papers: Specific Follicular Helper T Cell Signature in Takayasu Arteritis. Arthritis & rheumatology (Hoboken, N.J.) 2021 (PMID 33538119) | Progressive Depletion of B and T Lymphocytes in Patients with Ataxia Telangiectasia: Results of the Italian Primary Immunodeficiency Network. Journal of clinical immunology 2022 (PMID 35257272)
